Organism: Homo sapiens
Source: miEAA, miRBase Seed family mature

microRNAs (1):
- hsa-miR-4724-3p

microRNA set: UACCUUC
